Organism: Homo sapiens
Source: miEAA, NPInter precursor

microRNAs (1):
- hsa-mir-122

microRNA set: AC093734.1
